Disease: aphthous stomatitis
Species: Rattus norvegicus
Database: Rat Genome Database disease ontology annotations
Description: A stomatitis characterized by the repeated formation of benign and non-contagious mouth ulcers.
Identifier: DOID:9663
Synonyms: aphtha; Aphthae; Aphthous Ulcer; aphthous ulceration; Aphthous Ulcers; Canker Sore
Parent terms: is a stomatitis
Child terms with annotated genes: Oral Ulcer (7); Sutton Disease 2 (4)
Evidence codes: ISO sequence orthology

Genes annotated directly (7):
- Fas (Fas cell surface death receptor): ISO from ClinVar PMID:18948840
- Hfe (homeostatic iron regulator): ISO PMID:28950260
- Hspd1 (heat shock protein family D (Hsp60) member 1): ISO PMID:20580281
- Il10 (interleukin 10): ISO PMID:27266194
- Mthfr (methylenetetrahydrofolate reductase): severity, ISO PMID:23665953
- Tgfb1 (transforming growth factor, beta 1): ISO PMID:27266194
- Vps13b (vacuolar protein sorting 13 homolog B): ISO from ClinVar PMID:15141358

Further genes annotated to more specific terms (8):
Tbx21, Lep, Stat4, Mefv, Ikbkg, Kmt2a, Edn1, Il12rb1
